Organism: Homo sapiens
Source: miEAA, NPInter mature

microRNAs (15):
- hsa-miR-135b-5p
- hsa-miR-143-3p
- hsa-miR-665
- hsa-miR-519e-3p
- hsa-miR-149-3p
- hsa-miR-629-3p
- hsa-miR-103a-2-5p
- hsa-miR-1185-5p
- hsa-miR-541-3p
- hsa-miR-136-3p
- hsa-miR-515-3p
- hsa-miR-338-3p
- hsa-miR-532-3p
- hsa-miR-876-3p
- hsa-miR-3201

microRNA set: C7orf55
